GO term: methylenetetrahydrofolate dehydrogenase (NAD+) activity
Species: Aspergillus nidulans FGSC A4
Database: Gene Ontology annotations
Description: Catalysis of the reaction: (6R)-5,10-methylene-5,6,7,8-tetrahydrofolate + NAD+ = (6R)-5,10-methenyltetrahydrofolate + NADH.
Identifier: GO:0004487
Parent terms: is a oxidoreductase activity, acting on the CH-NH group of donors, NAD or NADP as acceptor
Aspect: molecular function
Evidence codes: IBA biological aspect of ancestor; IEA electronic annotation

Genes annotated directly (1):
- ANIA_01524 (methylenetetrahydrofolate dehydrogenase (NAD(+))): enables, IBA; IEA
